Organism: Homo sapiens
Source: Enrichr library Virus-Host PPI P-HIPSTer 2020
Set type: human proteins that interact, or are predicted to interact, with a virus or viral protein
Resource: http://phipster.org/

Genes (16):
STAT1, YWHAG, YWHAE, CX3CL1, YWHAB, YWHAH, GRB2, ESR1, UBC, BRCA1, YWHAQ, YWHAZ, SRC, STAT3, SFN, ATM

Set: Human betaherpesvirus 5 envelope protein US28 (gene: US28)
